Organism: Homo sapiens
Source: miEAA, miRTarBase mature

microRNAs (1):
- hsa-miR-335-5p

microRNA set: CA5A
